Organism: Homo sapiens
Source: HGNC gene groups

Members (5):
IDH3G IDH3A IDH2 IDH3B IDH1

Gene group: Isocitrate dehydrogenases (IDH)
Isocitrate dehydrogenase (IDH) (EC 1.1.1.42) and (EC 1.1.1.41) is an enzyme that catalyzes the oxidative decarboxylation of isocitrate, producing alpha-ketoglutarate (α-ketoglutarate) and CO2. This is a two-step process, which involves oxidation of isocitrate (a secondary alcohol) to oxalosuccinate (a ketone), followed by the decarboxylation of the carboxyl group beta to the ketone, forming alpha-ketoglutarate. In humans, IDH exists in three isoforms: IDH3 catalyzes the third step of the citric acid cycle while converting NAD+ to NADH in the mitochondria. The isoforms IDH1 and IDH2 catalyze the same reaction outside the context of the citric acid cycle and use NADP+ as a cofactor instead of NAD+. They localize to the cytosol as well as the mitochondrion and peroxisome.
Identifier: HGNC group 1926
